# NRK (Nik related kinase)

Organism: Homo sapiens
Source: KEA3, prePPI library
Content: binding partners predicted by PrePPI

Interacting proteins (135):
- AKT1 (AKT serine/threonine kinase 1)
- AKT3 (AKT serine/threonine kinase 3)
- ARAF (A-Raf proto-oncogene, serine/threonine kinase)
- AURKA (aurora kinase A)
- BMPR1B (bone morphogenetic protein receptor type 1B)
- BRSK1 (BR serine/threonine kinase 1)
- CAMKK1 (calcium/calmodulin dependent protein kinase kinase 1)
- CAMKK2 (calcium/calmodulin dependent protein kinase kinase 2)
- CCNB1 (cyclin B1)
- CCND3 (cyclin D3)
- CDC42BPA (CDC42 binding protein kinase alpha)
- CDC42BPB (CDC42 binding protein kinase beta)
- CDK13 (cyclin dependent kinase 13)
- CDK5R1 (cyclin dependent kinase 5 regulatory subunit 1)
- CDKL2 (cyclin dependent kinase like 2)
- CFL1 (cofilin 1)
- CHEK1 (checkpoint kinase 1)
- DAPK1 (death associated protein kinase 1)
- DAPK2 (death associated protein kinase 2)
- DAPK3 (death associated protein kinase 3)
- DCLK1 (doublecortin like kinase 1)
- DCLK3 (doublecortin like kinase 3)
- DDR2 (discoidin domain receptor tyrosine kinase 2)
- DMPK (DM1 protein kinase)
- EGFR (epidermal growth factor receptor)
- EPHA3 (EPH receptor A3)
- EPHB4 (EPH receptor B4)
- F2 (coagulation factor II, thrombin)
- FGFR2 (fibroblast growth factor receptor 2)
- GRK4 (G protein-coupled receptor kinase 4)
- GRK5 (G protein-coupled receptor kinase 5)
- GRK7 (G protein-coupled receptor kinase 7)
- GUCY2F (guanylate cyclase 2F, retinal)
- HUNK (hormonally up-regulated Neu-associated kinase)
- IKBKE (inhibitor of nuclear factor kappa B kinase subunit epsilon)
- ILK (integrin linked kinase)
- INSRR (insulin receptor related receptor)
- KALRN (kalirin RhoGEF kinase)
- LIMK1 (LIM domain kinase 1)
- LIMK2 (LIM domain kinase 2)
- LMTK1 (lemur tail kinase 1)
- MAK (male germ cell associated kinase)
- MAP3K10 (mitogen-activated protein kinase kinase kinase 10)
- MAP3K11 (mitogen-activated protein kinase kinase kinase 11)
- MAP3K12 (mitogen-activated protein kinase kinase kinase 12)
- MAP3K2 (mitogen-activated protein kinase kinase kinase 2)
- MAP3K3 (mitogen-activated protein kinase kinase kinase 3)
- MAP3K4 (mitogen-activated protein kinase kinase kinase 4)
- MAP4K2 (mitogen-activated protein kinase kinase kinase kinase 2)
- MAP4K3 (mitogen-activated protein kinase kinase kinase kinase 3)
- MAP4K4 (mitogen-activated protein kinase kinase kinase kinase 4)
- MAP4K5 (mitogen-activated protein kinase kinase kinase kinase 5)
- MAPK15 (mitogen-activated protein kinase 15)
- MAPKAPK2 (MAPK activated protein kinase 2)
- MARK2 (microtubule affinity regulating kinase 2)
- MARK3 (microtubule affinity regulating kinase 3)
- MARK4 (microtubule affinity regulating kinase 4)
- MAST1 (microtubule associated serine/threonine kinase 1)
- MAST2 (microtubule associated serine/threonine kinase 2)
- MAST4 (microtubule associated serine/threonine kinase family member 4)
- MASTL (microtubule associated serine/threonine kinase like)
- MINK1 (misshapen like kinase 1)
- MKNK2 (MAPK interacting serine/threonine kinase 2)
- MYO3A (myosin IIIA)
- MYO3B (myosin IIIB)
- NEK11 (NIMA related kinase 11)
- NEK3 (NIMA related kinase 3)
- NEK4 (NIMA related kinase 4)
- NEK6 (NIMA related kinase 6)
- NEK8 (NIMA related kinase 8)
- NIM1K (NIM1 serine/threonine protein kinase)
- NPR2 (natriuretic peptide receptor 2)
- NRBP1 (nuclear receptor binding protein 1)
- NUAK1 (NUAK family kinase 1)
- OXSR1 (oxidative stress responsive kinase 1)
- PAK2 (p21 (RAC1) activated kinase 2)
- PAK6 (p21 (RAC1) activated kinase 6)
- PDGFRA (platelet derived growth factor receptor alpha)
- PDGFRB (platelet derived growth factor receptor beta)
- PDPK1 (3-phosphoinositide dependent protein kinase 1)
- PHKG1 (phosphorylase kinase catalytic subunit gamma 1)
- PHKG2 (phosphorylase kinase catalytic subunit gamma 2)
- PKN1 (protein kinase N1)
- PKN3 (protein kinase N3)
- PLK2 (polo like kinase 2)
- PLK5 (polo like kinase 5 (inactive))
- PNCK (pregnancy up-regulated nonubiquitous CaM kinase)
- PRKACA (protein kinase cAMP-activated catalytic subunit alpha)
- PRKACB (protein kinase cAMP-activated catalytic subunit beta)
- PRKACG (protein kinase cAMP-activated catalytic subunit gamma)
- PRKAR1B (protein kinase cAMP-dependent type I regulatory subunit beta)
- PRKAR2A (protein kinase cAMP-dependent type II regulatory subunit alpha)
- PRKAR2B (protein kinase cAMP-dependent type II regulatory subunit beta)
- PRKCA (protein kinase C alpha)
- PRKCB (protein kinase C beta)
- PRKCE (protein kinase C epsilon)
- PRKCQ (protein kinase C theta)
- PRKCZ (protein kinase C zeta)
- PRKD1 (protein kinase D1)
- PRKD2 (protein kinase D2)
- PRKG1 (protein kinase cGMP-dependent 1)
- PRKG2 (protein kinase cGMP-dependent 2)
- PRKX (protein kinase cAMP-dependent X-linked catalytic subunit)
- PSKH1 (protein serine kinase H1)
- PSKH2 (protein serine kinase H2)
- ROCK1 (Rho associated coiled-coil containing protein kinase 1)
- ROCK2 (Rho associated coiled-coil containing protein kinase 2)
- ROR1 (ROR family WNT receptor 1)
- ROR2 (ROR family WNT receptor 2)
- RPS6KA3 (ribosomal protein S6 kinase A3)
- SCYL2 (SCY1 like pseudokinase 2)
- SGK2 (serum/glucocorticoid regulated kinase 2)
- SGK3 (serum/glucocorticoid regulated kinase family member 3)
- SIK1 (salt inducible kinase 1)
- SIK3 (SIK family kinase 3)
- SNRK (SNF related kinase)
- SPEG (striated muscle enriched protein kinase)
- SRMS (src-related kinase lacking C-terminal regulatory tyrosine and N-terminal myristylation sites)
- STK3 (serine/threonine kinase 3)
- STK32B (serine/threonine kinase 32B)
- STK32C (serine/threonine kinase 32C)
- STK36 (serine/threonine kinase 36)
- STK40 (serine/threonine kinase 40)
- STKLD1 (serine/threonine kinase like domain containing 1)
- STRADB (STE20 related adaptor beta)
- TEX14 (testis expressed 14, intercellular bridge forming factor)
- TNNI3K (TNNI3 interacting kinase)
- TRIO (trio Rho guanine nucleotide exchange factor)
- TSSK1B (testis specific serine kinase 1B)
- TSSK2 (testis specific serine kinase 2)
- TSSK6 (testis specific serine kinase 6)
- ULK2 (unc-51 like autophagy activating kinase 2)
- ULK4 (unc-51 like kinase 4)
- WNK2 (WNK lysine deficient protein kinase 2)
- YWHAE (tyrosine 3-monooxygenase/tryptophan 5-monooxygenase activation protein epsilon)
